Organism: Homo sapiens
Source: DGIdb

Targets (5):
- GRIN1 (glutamate ionotropic receptor NMDA type subunit 1): TEND, TdgClinicalTrial
- GRIN2D (glutamate ionotropic receptor NMDA type subunit 2D): TEND, TdgClinicalTrial
- GRIN3A (glutamate ionotropic receptor NMDA type subunit 3A): TEND, TdgClinicalTrial
- GRIN3B (glutamate ionotropic receptor NMDA type subunit 3B): TEND, TdgClinicalTrial
- HRH1 (histamine receptor H1): TEND, TdgClinicalTrial

Compound: ORPHENADRINE
